# ABarpppapa

Organism: Caenorhabditis elegans
Source: WormBase anatomy annotations

embryonic cell

Genes expressed here (6):
- egl-18 (Putative transcription factor egl-18): WBPaper00004833
- elt-6 (Transcription factor elt-6): WBPaper00004833
- hcp-3 (Histone H3-like centromeric protein hcp-3): uncertain, WBPaper00005281
- lin-14 (Protein lin-14): WBPaper00001137; WBPaper00001468
- lin-26 (Transcription factor lin-26): WBPaper00040986
- rbm-26 (C3H1-type domain-containing protein;RRM domain-containing protein): WBPaper00040986

Genes expressed here: enriched, WBPaper00061340 (300):
aagr-4 aass-1 acbp-3 acdh-11 acdh-12 acn-1 aco-1 acox-1.1 acox-1.2 acs-5 acsd-1 aldo-2 alh-10 asns-2 B0205.4 B0361.9 B0365.9 B0393.5 best-14 best-8 bus-18 bus-6 C01H6.8 C05C8.7 C06C3.4
C07A4.2 C09F9.2 C17C3.1 C26B9.3 C26F1.1 C29E4.15 C31C9.7 C39B10.7 C44C1.1 C47E12.13 C48E7.1 C55A6.6 cal-5 cbl-1 ced-1 ceeh-1 cest-24 cest-33 cht-1 chw-1 cki-2 clec-1 clec-196 clec-78 col-121
col-158 col-76 cpg-20 cpg-24 cpg-8 cpn-2 cpt-4 ctg-1 ctl-2 ctsa-3.2 cuti-1 cutl-2 cyn-6 cyp-13A10 cyp-13B1 cyp-13B2 cyp-29A2 cyp-34A1 cysl-2 D1005.2 D1014.2 daf-22 dao-3 dbd-2 dct-6
dhhc-4 dhs-21 dhs-27 dhs-28 dhs-4 dnj-20 dpy-10 dpy-11 dpy-14 dpy-17 dpy-2 dpy-3 dpy-7 drd-1 dsl-3 dsl-6 E04F6.6 ech-8 elt-3 erp-44.2 F11E6.9 F15B9.8 F17C8.9 F26E4.3 F27D9.7
F31C3.6 F32H2.6 F37C4.4 F38B7.2 F40A3.2 F40H3.3 F41C3.2 F44E2.4 F46E10.2 F46F11.7 F46G11.6 F46H5.7 F48D6.4 F48F7.3 F53B3.5 F53F1.2 F55C9.3 F55C9.5 F57B9.1 F58B6.1 F58H10.1 fasn-1 faxc-1 fbn-1 fbxa-46
fig-1 fkb-3 fkb-7 fln-2 glam-3 gly-6 gmap-1 gpdh-1 gpdh-2 grsp-3 gst-12 gst-20 gst-42 gtnt-2 gtnt-29 gtnt-51 H40L08.2 H41C03.1 hacl-1 hadb-1 ham-2 hch-1 hgo-1 him-8 hsp-25
hum-4 hxk-1 idh-1 idpp-16 ifa-3 ifb-1 igdb-3 ins-33 ins-34 inx-12 inx-13 inx-5 K02E10.4 K03B8.8 K07B1.4 K08H2.7 K09G1.1 K10D3.6 K11H12.7 kynu-1 lact-5 lact-8 lam-3 let-4 let-653
let-805 lfe-2 lips-10 lpr-7 lrp-1 M03A1.8 mab-21 maoc-1 mca-2 mcu-1 mecr-2 mfsc-1 mlt-11 mlt-8 mup-4 nab-1 nac-1 nhr-145 nhr-152 nhr-163 nhr-22 nhr-221 nhr-263 nhr-34 nhr-62
nhr-94 nhr-97 nhx-1 nhx-3 nlp-31 nnt-1 noah-1 noah-2 npr-42 nsy-4 pah-1 pals-1 pax-3 pcbd-1 pdi-2 pgm-2 phlp-2 pmp-2 pmpl-1 pmt-2 pod-2 prx-12 prx-13 prx-14 prx-2
prx-3 prx-5 prx-6 ptr-1 ptr-23 ptr-25 qdpr-1 R05D3.9 R05H11.2 R12C12.5 R148.5 ras-2 ret-1 rml-3 rml-4 rml-5 sdz-8 sma-1 spin-1 sqt-3 sra-34 srlf-31 sru-20 str-31 sym-1
T01D1.8 T05E12.8 T09F5.1 T14B4.5 T19B10.5 T19C4.1 T20B3.1 T24C12.3 T25B9.1 T28C6.8 tag-10 tag-273 tbx-11 tdo-2 tep-1 ttr-20 txdc-12.1 txdc-12.2 ugt-25 ugt-58 ugt-60 unc-52 vab-19 vab-3 VC5.2
ven-1 vgln-1 W04H10.6 W09D6.5 wrt-10 Y102A11A.5 Y106G6D.8 Y110A2AL.4 Y23H5B.8 Y38H8A.1 Y41D4B.6 Y41G9A.10 Y41G9A.5 Y45F10A.7 Y45F10B.59 Y51H4A.24 Y54E5A.8 Y55B1BL.1 Y57G11C.31 Y58A7A.2 Y73C8B.3 zig-3 zip-12 ZK402.3 ZK669.2

Identifier: WBbt:0006433
Parent terms: is a embryonic cell
